gamma-aminobutyric acid transport
Caenorhabditis elegans, Gene Ontology annotations

The directed movement of gamma-aminobutyric acid (GABA, 4-aminobutyrate), an amino acid which acts as a neurotransmitter in some organisms, into, out of or within a cell, or between cells, by means of some agent such as a transporter or pore.

Identifier: GO:0015812
Synonyms: 4-aminobutanoate transport; 4-aminobutyrate transport; GABA transport
Parent terms: is a amino acid transport; is a carboxylic acid transport; is a nitrogen compound transport
Child terms with annotated genes: gamma-aminobutyric acid secretion (1)
Aspect: biological process
Evidence codes: IBA biological aspect of ancestor; IDA direct assay; IEA electronic annotation; IMP mutant phenotype

Genes annotated directly (3):
- snf-11 (Transporter): involved in, IDA PMID:16641366
- unc-26 (Synaptojanin): involved in, IMP PMID:10931870
- unc-47 (Vesicular GABA transporter): involved in, IBA

Genes annotated directly: involved in, IEA (6):
F56F4.3, snf-2, snf-3, snf-5, snf-7, snf-9

Further genes annotated to more specific terms (1):
best-1
